# TFAP2A (transcription factor AP-2 alpha)

Organism: Homo sapiens
Source: ChEA3 tissue library, pancreas
Content: genes co-expressed with the factor in samples of this tissue

Co-expressed genes (300):
SEMA3A, RUMY3, GPSM2, SIX1, HMMR, NUF2, SLC5A3, HOXB8, GINS4, NRROS, RTTN, ICAM5, KIF20B, GART, ASPM, OSR1, SIX4, DLX1, COL6A4P1, NDC1, DLGAP5, CHEK2, KIF14, HTR6, CYB5B,
CDCA7, CBY2, SPACDR, NR2F1, COLGALT1, PYGB, SPRY4, EREG, PRDM8, KIF11, TTK, RAB27B, NKX2-5, TOP2A, SRPK1, DUXAP8, CSE1L, INTS13, PRR11, PRPS2, RP11-819M15.2, PHLDA1, MYC, SHC3, DTL,
FOXD2, NOC3L, NCAPG, RP11-575G13.2, F2R, RP11-545J16.1, SHCBP1, FAM86JP, NEK2, PRRX2, GAS1, PAICS, RP11-329A14.1, LMNB1, DHFR, ZNF280A, MRPL30, MOK, ALG1L13P, MND1, HSD17B1P1, CCNA2, NUP155, PLK4, DEPDC1,
WDR75, RP11-864G5.1, MCCC2, RP11-77K12.1, CDCA2, NUSAP1, RPL7P30, TDGP1, MCM7, SLC39A10, CTD-2516K3.3, BUB1, HOXB9, SASS6, ZMYM1, APOBEC3C, RP11-761N21.2, PARPBP, EPOP, ACOT7, ZNF217, MCM6, AP1S1, LMNTD1, ECT2,
RUMY1, GABRD, ALDH7A1, ERCC6L, GPAT3, TUFM, KIF18A, WDHD1, NT5E, HK2P1, DOCK11, NDC80, MSH2, C1QL4, SMC4, THSD1, LMNB2, RAET1K, CGREF1, UHRF1, SNRPEP4, RP11-178C3.8, TARBP1, CASTOR1, KIF2C,
KCNIP3, CKAP2, BCAR3, RP11-251G23.2, TOP1, UBE2E3, HASPIN, CCNHP1, OTX1, BRINP3, BTN2A3P, STIL, DLX4, CALB2, CDC20P1, RAP2B, GNL3LP1, SLC38A2, DONSON, AIFM1, ULBP3, ERCC1, IL27RA, NPAS1, RP11-550F7.1,
SLC6A12, EEF1E1P1, RSPO4, DNAJC2, IL9RP3, RAD51AP1, BUB1B, RRP1B, DENND10P1, RP11-203P23.2, ANLN, IRX5, RP11-78H18.2, HJURP, SGO2, SMARCD2, MCIDAS, TEX19, THOC3, MCM10, NCAPD2, CTF1, ARL4C, DARS2, TRAP1,
CENPI, DFFA, CKAP2L, CDC25B, NPM1, GNRH1, ZP3, TCFL5, CDC25C, SMS, SUPT16HP1, LAS1L, UTP14A, CDK1, CPSF4, EPHX4, HNRNPA1P10, IGF2BP2, BCL2L12, RP11-382N13.3, ANKRD34B, PTCD3, SNTB2, HMGA1P8, SLC25A41,
EME1, NEMP2, CTD-2554C21.1, UCK2, FMNL2, WDR12, IGF2BP3, RFWD3, RTL3, GINS1, SEH1L, ANKRD50, LRPPRC, CEP170, DNAAF5, EFTUD2, RUMY4, GMPS, CHEK1, VIM, ANKIB1, C5orf34, ORC5, ZNF887P, SLCO1B7,
CENPE, AC005517.3, RFC3, ADAM11, AC012512.1, CUBN, ARF6, GEMIN5, AC104843.3, GFM2, CCDC68, ALDH4A1, NOB1, PKD1L1, RP11-390K5.1, ESCO2, SH3TC2, MTCYBP21, KIF18B, PDHA1, EIF2S3, NASP, EPHA4, SFRP1, VTA1P1,
BZW2, TAF5, MASTL, PBK, YBX1, CKAP5, TMPO, RP11-312J18.5, XPO1, PDE10A, PSPC1P1, ADSS2, DDX50P2, DHX33, CCT4, GOLGA8H, CCDC15, ANKRD13B, HFE, FSD1, TRIP13, TP63, GNE, DKKL1, ADARB1,
RP11-681N23.1, CARM1, KIF4A, ARMC12, SLC7A5P1, PLBD1, FAM86C2P, ARHGAP11A, ARMC10P1, HSPB1P1, GCSHP5, NOLC1, DKC1, AC009487.6, SLC20A1, AURKA, SERBP1, CTB-52I2.4, SPDYE12, SHMT1, RCOR1, RP11-137J7.3, SLCO1B3, RBBP7, MYH16
